Organism: Homo sapiens
Source: ChEA3 tissue library, liver
Content: genes co-expressed with the factor in samples of this tissue

Co-expressed genes (299):
MAP7D1, ELF4, MEIS3, KLF4, NCKAP5L, MARVELD1, PXN, BAG3, NCOR2, NKAIN1P1, TMEM43, ADCY3, ZBTB47, TENM3, CACNA2D3, CPZ, PLEKHM2, MEIS3P1, CTD-2135J3.4, FOSL2, MICALL1, MYOCD, ABL1, GNG13, THBD,
RBM15B, MAP3K6, PLCD3, METRNL, MSLNL, CDKN2B, TRERF1, BMP1, SPEG, AHDC1, ZBTB4, TLNRD1, GATAD2A, GRIN2D, SLC39A2, FBN1, BCAR3, PTPRS, LYPD3, COL5A1, GPR156, COL1A2, TFE3, C17orf107, CCDC89,
RAD51L3-RFFL, FZD2, SCAF1, B3GNT9, C22orf23, RP11-415I12.2, CHD3, LRFN4, IER5L, CITED2, SENP3, RCC2, SH2B2, FGD1, RIPOR1, ATP2B4, CCDC80, KLHDC7B, PIP5K1C, CEBPB, WNT6, LLNLR-271C9.1, S1PR3, JPH3, WNT5A,
BASP1, CUEDC1, ANKRD63, FOSB, TLE3, CRISPLD2, NLGN2, TMEM121B, ULK1, ROR2, RP11-339B21.8, ADGRB2, PLEC, PITPNM1, SLC38A1, C1QTNF6, STXBP6, RECK, ZYX, MIDN, SYDE1, P2RX6, CH507-42P11.8, NTF4, HAND1,
PSAP, RIMS4, NAB2, OTUD1, JPH2, FZD1, CERCAM, STXBP1, SDC3, ZNF865, AC090094.1, NPY4R2, KCNMB4, RP11-165D20.1, FAM171A2, SNAI2, HNRNPA0, KSR1, KIF7, RSPH4A, RP11-438L7.3, NSG1, POLR2A, PLK3, PRRC2B,
NID2, NACC1, RAP1GAP2, MAP6, NLGN3, AC006987.6, MYO10, CDK5R2, COL3A1, TENT5B, SETD1B, NR4A1, IRX2, MYPN, MYADM, RTL6, EFS, KRT9, TFAP2C, HNRNPA1P33, MTA1, PTK7, SRGAP2, EVI5L, DSC3,
TMEM250, GLT8D2, MAP3K10, TNNT1, RPL23AP94, FXR2, TINCR, TBKBP1, PLEKHA2, PDZD4, WWC3, ZMYND19, SMARCD3, MEX3D, PDXK, SLC7A5, L1CAM, DACT1, PSG5, CSRNP2, RNF145, MAP1S, EMILIN2, SNAPC4, CCN1,
KCNK12, IRX2-DT, DTX3, PTGES, NPY4R, SLC27A6, JUN, SH3PXD2B, ADAMTS2, NCS1, CD248, JUND, NIBAN2, GABRP, RP11-434D2.9, FBXL14, ANXA8, CDKN2A, KIRREL1, AMOTL2, SRF, SLC9A1, TMTC1, RP11-546B8.6, NME2P1,
FMNL1, CIZ1, KRT81, RPS6KA4, RPL29P19, LATS2, KIAA0930, GPR78, SHISAL1, GALNT6, SLITRK6, SBNO2, GOLGA6L2, EGR1, TDRD9, IGF1R, LMO1, XAGE2, MLLT1, WNT2, THBS3, MARCHF10, HCN2, ELL, ADGRL1,
MPRIP, PDGFRB, SLC3A2, GLI2, ZNF777, DMWD, RGCC, FBLN2, CFAP184, RABL6, AP5B1, SF3A1, SLC1A6, LHX5, CENPB, CDON, KLF14, RP11-342M3.2, FOXC1, ANKRD13B, SEMA3C, KCNG1, KIAA1549, HSD17B1P1, PRPF8,
LPL, CPXM2, AVPR2, PPP1R9B, FLNA, ASAP3, RP11-229P13.27, AE000658.25, CORO6, FNDC10, ACTN1, OVCH2, CLCA2, MRC2, YBX1P1, DYNC1H1, PTPN21, DPY19L2P5, NUS1P1, TEAD3, DLG4, DLX3, TGM1, TPRA1, TGFB1,
CLCF1, UBALD1, MOXD1, RAB35, FOXL2, PITX1, FBRSL1, AKR1B1, MB21D2, TAMALIN, CCDC102A, BRPF1, PTPRU, KRT17P1, SNX12, CBX2, OSR1, MAP4, ANXA8L1, KCNJ12, OXSR1, MPP2, CDC42EP5, SOCS3

Transcription factor: JDP2 (Jun dimerization protein 2)
